inner optic circle
Danio rerio, Alliance of Genome Resources curated wild-type expression

Vessel that circles the inner rim of the optic capsule.  The inner optic circle drains ventrally into the optic vein and dorsally into the dorsal ciliary vein.

Identifier: ZFA:0005054
Synonyms: IOC
Parent terms: is a anatomical entity; is a artery; is a ocular blood vessel
Aspect: zebrafish anatomy

Genes expressed here (5):
- acta2 (actin alpha 2, smooth muscle): (Larval:Protruding-mouth, RNA in situ) PMID:19539756
- iqgap2 (IQ motif containing GTPase activating protein 2): (Pharyngula:Prim-25, RNA in situ) PMID:26286209
- rprma (reprimo, TP53 dependent G2 arrest mediator candidate a): (Hatching:Long-pec, RNA in situ) PMID:28562620
- rprmb (reprimo, TP53 dependent G2 arrest mediator candidate b): (Hatching:Long-pec, RNA in situ) PMID:28562620
- stat1b (signal transducer and activator of transcription 1b): (Hatching:Long-pec, RNA in situ) PMID:21914475
